Organism: Homo sapiens
Source: Harmonizome dataset GO Molecular Function Annotations 2025
Set type: molecular function
Association: gene-molecular function associations from curated gene annotations
Measurement: association by literature curation

Genes (318):
ABCF3, ABI1, ACVR1, ADD1, AFDN, AHNAK, AHSA1, ANK3, ANLN, ANXA1, ANXA2, ARFIP2, ARGLU1, ARHGAP1, ARHGAP18, ARHGEF16, ARVCF, ASAP1, ATIC, ATXN2L, BAG3, BAIAP2, BAIAP2L1, BMPR2, BSG,
BUB1B-PAK6, BZW1, BZW2, CALD1, CAPZA1, CAPZB, CBL, CC2D1A, CCNB2, CCS, CCT8, CD2AP, CD46, CDC42EP1, CDH10, CDH11, CDH12, CDH13, CDH15, CDH17, CDH18, CDH19, CDH2, CDH20, CDH22,
CDH23, CDH24, CDH26, CDH4, CDH5, CDH6, CDH8, CDH9, CDHR3, CDK5R1, CEMIP2, CGN, CHMP2B, CHMP4B, CHMP5, CIP2A, CKAP5, CLIC1, CLINT1, CNN2, CNN3, CNOT12, COBLL1, CORO1B, CRKL,
CSNK1D, CTNNA1, CTNNA2, CTNNA3, CTNNB1, CTNND1, CTNND2, CTTN, DAB2IP, DBN1, DBNL, DCHS1, DDX3X, DDX6, DHX29, DIAPH3, DLG1, DNAJB1, DOCK9, EEF1D, EEF1G, EEF2, EFHD2, EGFR, EHD1,
EHD4, EIF2A, EIF2S3, EIF3E, EIF4G2, EIF4H, EIF5, EMD, ENO1, EPCAM, EPHA2, EPN2, EPS15, EPS15L1, EPS8L1, EPS8L2, ERC1, ERC2, ESYT2, EVPL, EXOC3, EZR, F11R, FASN, FLNA,
FLNB, FMNL2, FNBP1L, FSCN1, FXYD5, FZR1, GAPVD1, GCN1, GIGYF2, GIPC1, GLOD4, GOLGA2, GOLGA3, GPRC5A, H1-10, H3C7, HCFC1, HDLBP, HNRNPK, HSP90AB1, HSPA1A, HSPA5, HSPA8, IDH1, IQGAP1,
IST1, ITGA6, ITGB1, JUP, KDR, KIF5B, KLC3, KRT18, KTN1, LAD1, LARP1, LASP1, LDHA, LIMA1, LOC112694756, LRRC59, LRRFIP1, LYPLA2, MACF1, MAPRE1, MARK2, MB21D2, MICALL1, MPP7, MPRIP,
MRE11, MRTFB, MYH9, MYO1B, NCAPG, NCK1, NDRG1, NHERF2, NIBAN2, NOP56, NOTCH3, NUDC, NUMB, OLA1, OLFM4, P2RX4, PACSIN2, PAICS, PAK4, PARK7, PARVA, PCBP1, PCMT1, PDLIM1, PDLIM5,
PDXDC1, PFKP, PFN1, PHLDB2, PI4KA, PICALM, PKM, PKN2, PKP1, PKP2, PKP3, PKP4, PLCB3, PLEC, PLIN3, PPFIBP1, PPL, PPME1, PPP1CA, PPP1R13L, PRDX1, PRDX5, PROC, PROM1, PSMB6,
PTPN1, PTPN11, PTPRB, PTPRH, PTPRJ, PTPRM, PTPRT, PTPRU, PUF60, RAB10, RAB1A, RAB43, RACK1, RAN, RANBP1, RANGAP1, RARS1, RDX, REXO2, RPL14, RPL15, RPL23A, RPL29, RPL34, RPL6,
RPL7A, RPS2, RPS26, RSL1D1, RSL24D1, RTN4, RUVBL1, S100A11, S100P, SCRIB, SCYL1, SEPTIN2, SEPTIN7, SEPTIN9, SERBP1, SH3GL1, SH3GLB1, SH3GLB2, SHTN1, SLC3A2, SLK, SND1, SNX1, SNX2, SNX5,
SNX9, SPTAN1, SPTBN1, SPTBN2, SRC, STAT1, STK24, STK38, STX5, STXBP6, SWAP70, TAGLN2, TBC1D10A, TBC1D2, TES, TJP1, TJP2, TLN1, TMOD3, TMPO, TRIM25, TRIM29, TRPC4, TWF1, TWF2,
TXNDC9, UBAP2, UBFD1, UNC45A, USO1, USP8, VAPA, VAPB, VASN, VASP, VCL, WASF2, YKT6, YWHAB, YWHAE, YWHAZ, ZC3H15, ZC3HAV1

Gene list: cadherin binding
Interacting selectively and non-covalently with cadherin, a type I membrane protein involved in cell adhesion. (Gene Ontology, GO_0045296)
Link: http://amigo.geneontology.org/amigo/term/GO:0045296
